GO term: UDP-glucose 4,6-dehydratase activity
Species: Sus scrofa
Database: Gene Ontology annotations
Description: Catalysis of the reaction: UDP-D-glucose = H2O + UDP-4-dehydro-6-deoxy-D-glucose.
Identifier: GO:0050377
Parent terms: is a hydro-lyase activity
Aspect: molecular function
Evidence codes: IEA electronic annotation

Genes annotated directly (1):
- TGDS (TDP-glucose 4,6-dehydratase): enables, IEA
